Organism: Homo sapiens
Source: Enrichr library HuBMAP ASCTplusB augmented 2022
Set type: marker genes of a cell type
Resource: https://hubmapconsortium.github.io/ccf-asct-reporter/

Genes (101):
- SLAMF6 (SLAM family member 6)
- CD79B (CD79b molecule)
- TIGIT (T cell immunoreceptor with Ig and ITIM domains)
- FCER2 (Fc epsilon receptor II)
- GGTA1P
- SNX20 (sorting nexin 20)
- TIFAB (TIFA inhibitor)
- CALHM6 (calcium homeostasis modulator family member 6)
- CD52 (CD52 molecule)
- CD5 (CD5 molecule)
- P2RY10 (P2Y receptor family member 10)
- CLEC9A (C-type lectin domain containing 9A)
- HLA-DOA (major histocompatibility complex, class II, DO alpha)
- NAPSB (napsin B aspartic peptidase (pseudogene))
- CLEC4F (C-type lectin domain family 4 member F)
- FCRL6 (Fc receptor like 6)
- IPCEF1 (interaction protein for cytohesin exchange factors 1)
- APLNR (apelin receptor)
- HLA-DPB1 (major histocompatibility complex, class II, DP beta 1)
- UBASH3A (ubiquitin associated and SH3 domain containing A)
- CD48 (CD48 molecule)
- TNFSF8 (TNF superfamily member 8)
- C11orf21 (chromosome 11 open reading frame 21)
- CD3E (CD3 epsilon subunit of T-cell receptor complex)
- ZNF831 (zinc finger protein 831)
- HLA-DPA1 (major histocompatibility complex, class II, DP alpha 1)
- TBX21 (T-box transcription factor 21)
- PLEK (pleckstrin)
- NKG7 (natural killer cell granule protein 7)
- TIPE2 (TNF alpha induced protein 8 like 2)
- CD200R1 (CD200 receptor 1)
- CCR5 (C-C motif chemokine receptor 5)
- SLAMF7 (SLAM family member 7)
- NCF1C (neutrophil cytosolic factor 1C (pseudogene))
- SIRPG (signal regulatory protein gamma)
- GZMK (granzyme K)
- RASAL3 (RAS protein activator like 3)
- PARVG (parvin gamma)
- NCF1 (neutrophil cytosolic factor 1)
- LILRA4 (leukocyte immunoglobulin like receptor A4)
- GAPT (GRB2 binding adaptor protein, transmembrane)
- CTSW (cathepsin W)
- KLRF1 (killer cell lectin like receptor F1)
- HLA-DQB1 (major histocompatibility complex, class II, DQ beta 1)
- P2RY13 (purinergic receptor P2Y13)
- MS4A1 (membrane spanning 4-domains A1)
- SEC14L3 (SEC14 like lipid binding 3)
- TASL (TLR adaptor interacting with endolysosomal SLC15A4)
- GNLY (granulysin)
- LRRC55 (leucine rich repeat containing 55)
- TCL1A (TCL1 family AKT coactivator A)
- LY86 (lymphocyte antigen 86)
- TRAF3IP3 (TRAF3 interacting protein 3)
- CFP (complement factor properdin)
- PLD4 (phospholipase D family member 4)
- HLA-DRB1 (major histocompatibility complex, class II, DR beta 1)
- CCL19 (C-C motif chemokine ligand 19)
- KLRB1 (killer cell lectin like receptor B1)
- CD300LF (CD300 molecule like family member f)
- FLT3 (fms related receptor tyrosine kinase 3)
- CLECL1 (C-type lectin like 1)
- CD2 (CD2 molecule)
- DOK2 (docking protein 2)
- SH2D1B (SH2 domain containing 1B)
- CD1E (CD1e molecule)
- CD244 (CD244 molecule)
- WDFY4 (WDFY family member 4)
- GZMB (granzyme B)
- CCR2 (C-C motif chemokine receptor 2)
- CD96 (CD96 molecule)
- TRDC (T cell receptor delta constant)
- CXCL9 (C-X-C motif chemokine ligand 9)
- CD247 (CD247 molecule)
- PTGDR (prostaglandin D2 receptor)
- XCR1 (X-C motif chemokine receptor 1)
- CD1C (CD1c molecule)
- CLEC10A (C-type lectin domain containing 10A)
- TMEM273 (transmembrane protein 273)
- CD180 (CD180 molecule)
- LILRA1 (leukocyte immunoglobulin like receptor A1)
- SIGLEC17P (sialic acid binding Ig like lectin 17, pseudogene)
- SLAMF1 (signaling lymphocytic activation molecule family member 1)
- TNN (tenascin N)
- SH2D1A (SH2 domain containing 1A)
- FCGR2C (Fc gamma receptor IIc (gene/pseudogene))
- GNGT2 (G protein subunit gamma transducin 2)
- FCER1A (Fc epsilon receptor Ia)
- TRAC (T cell receptor alpha constant)
- PYHIN1 (pyrin and HIN domain family member 1)
- CD300LB (CD300 molecule like family member b)
- CD40LG (CD40 ligand)
- TAGAP (T cell activation RhoGTPase activating protein)
- GZMH (granzyme H)
- TRBC1 (T cell receptor beta constant 1)
- IL2RB (interleukin 2 receptor subunit beta)
- IDO1 (indoleamine 2,3-dioxygenase 1)
- PIK3R6 (phosphoinositide-3-kinase regulatory subunit 6)
- CX3CR1 (C-X3-C motif chemokine receptor 1)
- GZMA (granzyme A)
- P2RY14 (purinergic receptor P2Y14)
- CST7 (cystatin F)

Gene set: CD1c-positive Myeloid Dendritic cell - Liver
